CCDC17 (coiled-coil domain containing 17)
Homo sapiens, ChEA3 tissue library, lung

Content: genes co-expressed with the factor in samples of this tissue

Co-expressed genes (300):
GAS2L2, CCDC78, LRRC46, C11orf16, CFAP73, CIMIP2B, CAPS, DNAI1, FOXJ1, LRRC71, CFAP65, ZBBX, CFAP70, CDHR3, PLEKHG7, DNAAF1, SPAG8, CFAP52, CFAP43, VWA3A, DRC1, STOML3, MAPK15, WFDC6, LDLRAD1,
DRC3, WDR38, CFAP91, CFAP90, CR392000.1, ERICH3, TEKT2, SPEF1, CFAP276, DNAI2, TSPAN19, C6orf118, LRRC23, GPR162, CFAP157, CIBAR2, RP11-467J12.4, HSPD1P21, ALOX15, ODAD1, DCDC2B, C7orf57, CFAP53, MARCHF10, RSPH1,
DLEC1, TEKT1, CIMAP3, CIMIP1, LRRC10B, CFAP57, PRR29, CCDC146, NHLRC4, TSNAXIP1, FANK1, EPPIN-WFDC6, SPATS1, BEST4, ODAD2, PLEKHS1, MAP3K19, RSPH10B, MS4A8, CFAP58, SAXO2, NSUN7, CDHR4, RSPH4A, SPAG6,
SPATA18, SPAG17, CCDC33, VWA3B, CD164L2, RIBC1, TTC21A, CFAP44, ODAD3, FAM216B, SCGB1A1, CFAP126, CAPSL, SERPINI2, CFAP77, CFAP100, CCDC74B, CFAP45, MORN5, CROCC2, DRC5, TTLL9, TMEM231, APOBEC4, CFAP119,
OMG, GSTA2, CCDC40, TPPP3, CIMAP1B, DNALI1, DNAI7, UBXN10, TMEM232, ODAD4, AKAP14, FAM8A4P, DYNLRB2, TSPAN1, ECT2L, FABP6, CNGA4, C1orf87, DYNLT5, NEK11, CLXN, KNDC1, ECRG4, DNAJA4, NEK10,
MDH1B, SNTN, TEX26, LRRIQ1, CROCC, MAP6, SLC44A4, CFAP61, CFAP46, SAXO4, DNAH10, DNAAF3, NWD1, SPMIP6, DYDC2, ANKRD66, ZMYND10, FHAD1, PACRG, CCDC39, CCDC191, SEC14L3, DNAH3, WDR49, RAB36,
HOATZ, LRRC18, ADGB, RABL2A, CFAP263, DNAH6, RFX3, C22orf15, DZIP1L, DNAH12, DNAH9, ARMC2, CFAP144, CYP2A13, DNAI3, CRACDL, LYPD2, AK8, GSTA1, CHST9, CFAP210, IFT172, FRMPD2, CFAP206, DRC9,
PZP, CCDC74A, CCDC181, AK7, NME5, BPIFB1, LRGUK, STOX1, IFT27, ATP12A, CCDC187, CCDC60, DNAJB13, TTLL10, LOC102723475, CABCOCO1, HYDIN, MAT1A, OSCP1, SLC22A4, DYNLT4, USP43, MROH9, CFAP47, RP3-461P17.6,
TUBA4B, KIF19, ROPN1L, CATSPERD, CYP2F1, CFAP99, DRC12, SLPI, CYP4X1, TEKT4, DRC2, TMEM190, AGBL2, EFHB, DNAH1, NME9, CCDC170, LRRC4, RP1, DNAH5, P4HTM, DNAH2, MNS1, CES4A, RP11-409C19.2,
CDS1, RP4-735N21.1, ARMC3, PIERCE1, MSMB, PRR18, C1QTNF8, DCST2, IFT140, CCDC81, STK36, DRC10, DTHD1, MAPRE3, TSGA10, RFX2, ARMH1, DNAH7, ARHGAP39, KATNIP, CCDC190, VNN3P, CCNO, MUC15, FYB2,
RSPH10B2, SPEF2, RP11-331H2.4, CALML4, CEP126, STMND1, NEK5, ZNF474, DENND6B, ENKD1, IFT54, GIPR, TRPV4, FRMPD2B, IQUB, GSTA7P, ANKRD65, TTC29, ANKK1, DRC7, CYP2J2, CFAP184, WDR19, ERICH5, USP2,
LZTFL1, EFCAB10, ZNF473, SCNN1G, CLDN8, WFDC2, CETN2, PTPRT, PPP1R42, ELF3, RPL12P7, PPP1R14C, C6, TTC16, BBOF1, TTLL6, ZDHHC1, FAM174A, RGS22, DEGS2, SLC23A1, MORN2, LRRC43, C11orf97, BICDL2
